Gene set: cell projection organization
Species: Homo sapiens
Database: Harmonizome dataset GO Biological Process Annotations 2015
Description: A process that is carried out at the cellular level which results in the assembly, arrangement of constituent parts, or disassembly of a prolongation or process extending from a cell, e.g. a flagellum or axon. (Gene Ontology, GO_0030030)
Link: http://amigo.geneontology.org/amigo/term/GO:0030030
Set type: biological process

Genes (608):
ABI1, ABL1, ABL2, ABLIM1, ABLIM3, ACTN2, ACTR2, ACTR3, ADCY1, ADCYAP1, ADGRB1, ADGRV1, ADM, AFG3L2, AGER, AHI1, AIF1, AJUBA, AK7, AKAP4, AKT1, ALKBH1, ALS2, AMIGO1, ANK3,
APBB1, APC, APOA1, APOA5, APOD, APOE, APP, AREG, ARF1, ARF6, ARFIP2, ARHGEF26, ARHGEF28, ARHGEF6, ARHGEF7, ARL13B, ARL3, ARL6, ASAP1, ATCAY, ATG7, ATL1, ATP2B2, ATP6V0D1, ATP6V1D,
ATP7A, ATP8A2, ATXN10, ATXN2, AVIL, B9D1, B9D2, BAG4, BAIAP2, BBIP1, BBOF1, BBS1, BBS10, BBS2, BBS4, BBS5, BBS7, BBS9, BCL2, BDNF, BHLHE22, BICDL1, BLOC1S1, BLOC1S2, BLOC1S3,
BLOC1S4, BLOC1S5, BLOC1S6, BMP7, BRSK1, BRSK2, BTBD3, BTG2, C2CD3, CACNA1A, CACNA1F, CAMSAP1, CAPG, CARMIL1, CATIP, CC2D2A, CCDC13, CCDC28B, CCDC78, CCDC88A, CCK, CCKAR, CCL21, CCNO, CCP110,
CCR7, CD2AP, CDC42, CDH1, CDH11, CDH13, CDK16, CDK5, CDK5R1, CECR2, CELSR2, CELSR3, CEP126, CEP152, CEP162, CEP164, CEP20, CEP250, CEP290, CEP41, CEP83, CEP89, CEP97, CFAP126, CFAP20,
CFAP221, CFAP263, CFAP410, CFAP46, CFAP74, CHAT, CHL1, CHRNB2, CILK1, CIMAP3, CIT, CLIC5, CLMN, CLRN1, CNP, CNTN4, CNTNAP1, CNTNAP2, CORO1A, CORO1B, CPLANE2, CROCC, CSF1R, CSPG5, CTHRC1,
CTNNA1, CTNNA2, CTTN, CYFIP1, DAB1, DAB2IP, DACT1, DBNL, DCC, DCDC2, DCLK1, DCX, DEUP1, DIAPH1, DICER1, DLG4, DNAAF1, DNAAF11, DNAAF19, DNAAF3, DNAAF5, DNAH9, DNAI1, DNAI2, DNM2,
DNM3, DOCK7, DRD2, DSCAM, DSCAML1, DTNBP1, DVL1, DYNC2H1, DYNC2I1, DYNC2LI1, DYNLT1, DZIP1, DZIP1L, E2F4, E2F5, EFHD1, EHD1, EMP1, EMP2, EMP3, EPB41L3, EPHA4, EPHA8, EPHB1, EPHB2,
EPHB3, EZR, FAM161A, FARP1, FAT4, FBF1, FBXO45, FEZF2, FGD1, FGD2, FGD3, FGD4, FGD5, FGD6, FGFR2, FGFR3, FLNA, FLOT1, FNBP1L, FOXJ1, FUZ, FXYD5, FYN, GALNT11, GALR2,
GAP43, GAS7, GDNF, GDPD5, GFAP, GFY, GHRL, GJA1, GLDN, GLI2, GNAO1, GOLPH3, GPM6A, GPRIN1, GRIN3A, GRIP1, GRXCR1, GSN, HAP1, HDAC2, HERC1, HMGB1, HPRT1, HYDIN, IFT122,
IFT140, IFT172, IFT20, IFT25, IFT38, IFT43, IFT46, IFT52, IFT54, IFT56, IFT57, IFT70A, IFT70B, IFT74, IFT80, IFT81, IFT88, IGF1R, IGSF9, IL6, ILK, INPP5K, INPPL1, INTU, IQCB1,
IQUB, ISL1, ITGA3, ITGA6, ITGA8, ITGB1, ITGB4, ITPKA, JAK2, JAM3, JHY, JUN, KIAA0586, KIDINS220, KIF17, KIF24, KIF27, KIF3A, KIRREL3, KIT, KLF5, KLF7, KLHL1, KLK8, LAMA5,
LAMB1, LGI1, LHFPL5, LIMA1, LINGO1, LLGL1, LPAR1, LPAR3, LPIN1, LRP4, LRRK2, LST1, MACIR, MAP1B, MAP1S, MAP2, MAP4K4, MAP6, MAP6D1, MAPK8IP2, MAPK9, MATN2, MCF2, MCIDAS, MECP2,
MEF2A, MICALL1, MICALL2, MINK1, MKKS, MKS1, MNS1, MTMR2, MTOR, MTSS1, MTSS2, MYCBP2, MYH10, MYH9, MYLK, MYO1A, MYO6, MYO7A, MYO9B, MYOC, NCDN, NCK1, NCK2, NCKAP1, NDEL1,
NECTIN2, NEDD4, NEFH, NEFL, NEK1, NES, NEURL1, NFIB, NGF, NHERF1, NKX2-8, NLGN1, NME5, NOTCH1, NOTO, NPHP1, NPHP3, NPHP4, NPTX1, NPY, NR2E1, NR4A2, NRCAM, NREP, NRP1,
NRTN, NTF3, NTF4, NTNG1, NTNG2, NTRK1, NUMBL, NUP85, NYAP1, NYAP2, OCRL, ODAD2, ODAD3, OFD1, OMG, ONECUT1, ONECUT2, OPHN1, P2RX7, P2RY12, PACSIN1, PACSIN2, PAFAH1B1, PAK1, PAK3,
PARD3, PARD6B, PARVA, PARVB, PAX2, PCM1, PCNT, PDGFA, PDGFB, PHGDH, PHOX2B, PICALM, PICK1, PIP5K1A, PKHD1, PLA2G3, PLEK, PLEKHA1, PLP1, PLPPR4, PLXNA4, PLXNB1, PMP22, POC1A, POC1B,
POU4F1, PPP1R9A, PPP1R9B, PQBP1, PRDM8, PREX2, PRICKLE2, PRKG1, PRMT1, PTEN, PTK2, PTK2B, PTPDC1, PTPN23, PTPRM, PTPRO, PTPRZ1, PXN, RAB10, RAB11A, RAB13, RAB17, RAB1A, RAB23, RAB25,
RAB35, RAB3A, RAB8A, RAB8B, RAC1, RAC2, RAC3, RAP1A, RAP1B, RAP2A, RAP2B, RAP2C, RAPGEF2, RAPGEF6, RASGRF1, RB1, RBFOX2, RDX, RELN, RFX3, RFX4, RHOD, RO60, ROCK1, ROCK2,
RP1, RPGR, RPGRIP1L, RSPH1, RSPH4A, RSPH9, RTN4R, RTN4RL1, RTN4RL2, RYK, S100A6, S100B, S1PR1, SCARF1, SCLT1, SCRIB, SDC2, SDCBP, SEC24B, SEMA3A, SEPTIN2, SEPTIN7, SH2B1, SHANK1, SHANK3,
SLC11A2, SLC9A6, SLITRK1, SLITRK2, SLITRK3, SLITRK4, SLITRK5, SLITRK6, SNAPIN, SNX1, SNX10, SNX2, SOD1, SPAG16, SPAG6, SPAST, SPATA13, SPEF2, SPTBN4, SRF, SRGAP2, SRGAP2C, SS18L1, SSX2IP, STIL,
STK11, STK26, STK36, STMN1, STMN3, STMN4, STRC, STRN, STX3, SYNGAP1, SZT2, TANC1, TBC1D24, TBC1D32, TBCE, TCTN1, TCTN2, TCTN3, TEKT2, TEKT3, TEKT4, TMEM106B, TMEM107, TMEM138, TMEM17,
TMEM216, TMEM231, TMEM237, TMEM67, TNC, TNIK, TNN, TOP2B, TOPORS, TOR1A, TPGS1, TPM1, TRAPPC4, TSC1, TSC2, TSGA10, TSKU, TSPAN2, TSPO, TTBK2, TTC17, TTC21B, TTC8, TTLL1, TTLL3,
TTLL5, TTYH1, TULP1, TWF2, UBB, UBE2B, UCN, UGT8, UHMK1, ULK1, ULK4, UNC119B, VANGL2, VAPA, VAV2, VAV3, VAX2, VCL, WASF2, WASF3, WDPCP, WDR19, WDR35, WEE1, WHAMM,
WHRN, WNT7B, WWTR1, ZFYVE27, ZMYND10, ZNF335, ZPR1, ZSWIM6
